vertical nucleus of the diagonal band
Mus musculus (genes given as human orthologs), Harmonizome dataset Allen Brain Atlas Adult Mouse Brain Tissue Gene Expression Profiles

Set type: tissue
Association: gene-tissue associations by differential expression of gene across tissues
Measurement: gene expression by in situ hybridization

High expression (638):
CREB1, SPAG11B, ANGPTL7, PCDHAC1, CHEK1, GBX1, NGFR, NPHS2, FAM174C, RAB3B, ICAM1, GRK1, SPINK1, ZCRB1, TYMS, ODF1, ELFN1, SLC2A9, GNRH1, ZSWIM2, BMX, DERL2, LRRC38, PGC, MZF1,
RAB4B, LHX6, MDC1, MZT1, TMEM65, C12orf60, ATP11B, LANCL3, FAHD1, ZSCAN20, OVGP1, MCM8, ACO1, HTR1A, STAB1, MYD88, LPAR5, SLC4A3, IL4I1, TMC7, UQCRC1, NTRK1, LRRD1, ALCAM, REG1A,
PDIK1L, PHYH, VPS28, PRKN, CLN3, SEMA3C, RALA, EXOC3, LPAR3, ZNF658, HPDL, SDHA, CYP24A1, ADGRG7, INSRR, RANBP6, TRAT1, KISS1R, ALDH4A1, DISC1, VPS51, MC4R, PIGV, IL33R, SERPINA10,
ACSM5, MESP1, C3orf18, CNGB3, ACADVL, GC, BIRC3, FUT7, CACNA2D2, DACH2, MTARC1, CTNS, FGF2, PRKCSH, FGFBP1, POLQ, TRAPPC2L, TXNIP, INSYN2A, LBX1, IRF7, STARD3NL, ORC5, LRRC55, SLC32A1,
NXPE2, SPCS2, ITGAM, TIAL1, C1orf146, SGCD, TERF1, UBE4A, ACOXL, CASTOR1, AMIGO1, ARHGAP30, ZNF770, ACER3, HHAT, GPRASP1, RBBP6, PTPRH, SPAM1, TSPAN10, PUS10, GALNTL6, C1QTNF3, SHROOM1, CCL19,
CXCL10, YTHDC1, EEF1A1, SFXN2, IL17B, UPB1, ALDH16A1, ERMAP, BRMS1L, NANOS2, CD300LD, P3H3, BTNL2, CYP21A2, KCTD20, UQCC6, GPR150, CNN1, SNX33, MRGPRG, LRTM1, TMEM68, KLK3, KDM4D, MUSTN1,
POLR2D, MCHR1, FGF23, EPX, UNC45A, CLIP2, RSPO4, SLC35G2, C21orf91, ZFR2, REST, P2RY10, LCN2, CENPM, NGB, MYO1G, ZBTB41, PRAP1, FIS1, CASP4, NEURL2, OR52B2, EPS8L2, CNGA2, IFT52,
P3H1, GDF15, ARHGEF15, HESX1, ISOC1, SAR1A, KRTCAP2, ARHGAP4, NOS2, SLC22A2, USP37, CCNH, IL1B, CAPN7, MYOF, PAQR3, CD72, RFXANK, SUCNR1, PGGT1B, LAD1, MSR1, NDUFB9, DLL4, ELMO1,
C1orf54, C14orf180, CLEC12A, ICA1L, PLIN5, SSU72, BET1, MEST, DNAAF5, TCL1A, WSB1, CBX2, ENY2, ANKMY2, CD44, ETNPPL, SULF2, ALOXE3, ESR1, MINAR2, BACE2, CPA2, TP53BP1, PARP8, GDPD3,
ERP44, OMD, KLHL5, ABCB7, CNTN1, GRIK4, ART5, ADAMTS12, PPT1, HYAL4, RIMKLB, GPR176, TBCE, HOOK2, LAMC3, DOCK5, BCL2L12, CERT1, TMEM50B, SVBP, BCL2A1, MAFK, KRT81, CXCL16, LMBR1,
PHF6, C10orf90, SHOC1, DHRS13, DCLRE1B, CPLANE1, ITIH2, ETFB, CAPZA1, NFRKB, MRGPRE, CYP17A1, CDH8, SNX14, CLEC4A, GRTP1, INTS8, SLC6A1, TIPIN, VKORC1L1, PTGS1, CTRL, DDO, XRN2, ALDH3A1,
CCER1, PAH, TPGS2, IGSF5, UFSP1, ETV4, CPLANE2, CFAP20DC, ISG20L2, FAM3B, USP11, IDH1, GPX6, FTCD, SLC5A7, PABPN1, DNAJC17, XRCC2, HNF4A, CEP55, VPS4B, GRHL2, TACR3, AQP3, RAB44,
FZD10, ELOVL3, NIPAL2, CCDC70, CTDP1, CDCA7, OR2V2, PLAC1, RAD54L, DPP3, MSS51, C1orf185, PLEK, SYCE1, ACVR2B, GOLGA5, ANKRD65, PCDHB14, UCKL1, KRT14, CIDEA, UBE2Z, BHLHA15, HSD17B10, CHCHD3,
SRFBP1, GALK1, ALX3, HAUS4, BCL2L10, OR51I2, CLPP, LRRC72, STARD4, ZBED5, SLC13A3, PDE3A, MARK4, ANGEL2, RNF138, BEND5, NRSN2, FANCE, ALKBH8, WDR46, NUFIP1, GAD2, WDFY3, CD200R1, AKAP8L,
ELMOD3, ASB15, EPM2AIP1, ACSL5, OSBPL9, MAGEH1, CASTOR2, HSD3B7, SLC71A2, ITGA2B, MEOX2, LOC728392, SLC22A6, THOC3, PDE6H, CD300E, XPO1, LRRC40, SSBP2, CBX7, ZDHHC11, LIF, IPO9, EFHD1, TMEM183A,
SNRPD2, GTF3C2, NR2E1, SLC6A13, ARHGAP28, CMTM7, GP2, TAS2R40, SARDH, ENO4, TMLHE, AGPAT1, EIF2S1, UNC79, LUM, GUSB, MAPT, IDH2, VAV1, TMEM52, USP27X, PTGR2, KLHL36, LAT2, ACTRT2,
DNAAF11, CHDH, FAM76B, TMCC3, SLC5A11, MYPN, RNASE9, NFATC3, GZMA, SFRP2, LENEP, TMEM9, POLK, TCF3, ANKRD2, SH3KBP1, GPC3, CXCL12, TAPBPL, MID2, SP4, TAB1, CIB2, RASSF8, OTOL1,
CFAP74, TIFA, TRPC7, ETFDH, JMJD8, TMEM106C, TMPO, SNAPC3, TRPC5, CRIP1, ITGAE, MAGEB1, SND1, HYAL2, GPR88, ITGA11, SLC25A35, FSTL5, PUDP, CGREF1, SPMIP3, CRTAP, PI4K2B, CCL3L3, KMT5C,
PSMD4, NPEPPS, DUSP10, CNR1, TESK1, HSPA13, LYRM2, CHAT, ADRM1, ARMCX3, LRRC58, MKLN1, CNTNAP2, CAV3, MAPK7, AGBL2, LINS1, KCNK16, KATNBL1, LYPD6, ASCL1, DSCC1, MTHFR, PPIL1, PCBD2,
FOXR1, FHAD1, RNF25, LOC81691, FZD2, UTS2, NUDT16, MRPL58, SLITRK4, DISP3, AURKA, STPG4, C11orf65, MOGAT1, URGCP, TBC1D8B, ABCC6, CLPSL2, ISG20, TMEM185B, SERPINI2, UCP1, FGF14, FGD6, SCARB2,
VPREB3, HARS2, AP5S1, TIAM2, STEAP3, TNS4, PGLYRP3, CFD, B3GALT4, GSX1, GTF2I, USP24, RBM4B, C14orf93, ALOX12, PIK3R4, PGR, KLF4, UTF1, RBM39, EPHB4, ANKRD61, TACR1, DYNC1LI1, PIERCE2,
OR1I1, UBQLN2, ITGB1, CCAR1, TSACC, UBXN2A, CLCC1, NXPE4, VANGL2, NTAQ1, IVD, TMEM127, AVPR1A, ITGB7, ARL14, AP2M1, ADAT1, MS4A7, SNAPC4, G6PC1, FCER1G, GTF2H1, SMC4, DYNLT4, DPP4,
SASS6, CS, SELENOO, FREM2, SAP18, DNER, SATB1, PTDSS2, NPFFR2, PLA2G10, FAM180A, GNAI2, CSN3, FLRT3, SDC4, TRAM1L1, CD109, AK2, ZBP1, MARVELD1, MRPL50, CMPK1, HERC1, TAS2R1, BNC1,
PTP4A3, CCN4, EMG1, UNG, A4GALT, PIGY, SLC14A2, ADAMTS16, SLC51A, MPPED2, ADORA2A, AARSD1, TMOD1, CDC25A, MN1, SLC18A3, ZNF804A, KCNIP1, AAMP, DKK2, ZNF346, S100PBP, C11orf91, SLC10A4, RHBDL1,
TAC1, PTGS2, PNOC, SHC1, E2F5, ANKRD39, OPRM1, ERICH6B, RPL10, COQ8B, WNT2, DPAGT1, APOA2, PISD, PREX2, N4BP1, KCNE4, MYO1H, SAMSN1, CLPTM1, HSD17B13, LSM14A, LY96, HEATR1, AGRP,
DPM3, VTI1B, NRP2, ABRACL, VAX1, B3GALT1, CYP51A1, ZC2HC1C, TFCP2, CCDC83, NRTN, LURAP1, NLRP12

Low expression (927):
NSRP1, LUZP2, MTERF1, DPY19L1, DHX37, LHPP, CIPC, MYO7A, WDR70, ETV2, LRG1, STAT5A, DSN1, KIF6, FAM89A, PRR14L, DAB2, PANK1, ZCCHC2, TANGO6, PLA2G2E, HOXD1, UBAP1, DUSP28, MRPL55,
WARS2, MTUS1, TCF19, ACOX2, WDR89, ADORA1, BFSP2, SCEL, TAF3, NIF3L1, KCNJ1, DSP, MAK16, ZNF322, NUDT12, PTPDC1, TNNT2, CPD, DDX49, MAD2L2, COMMD9, TRIM38, PSMF1, LRRK1, CCDC134,
GPATCH2, PDCD2, GCDH, IL1R1, SARM1, SACK1E, MFAP4, NOTCH1, TMEM177, ING2, SCIN, THNSL1, GNB5, SSNA1, SOCS4, PHF21A, PCED1A, GTF2A1L, TBP, AIRIM, INSM2, RAP1GAP2, RHOJ, RRAGA, ODF4,
BORCS8, CXCR6, TMEM43, DAPK3, INSR, DCP2, SPOUT1, COLGALT2, GATAD2A, TSPAN12, FANCG, TPD52L3, IQUB, NECAB3, RHOU, DTX2, IL12B, SPECC1, CDH1, RGP1, CPAP, STEAP4, SKIC2, TMEM8B, NPNT,
F5, PSMB3, RBFA, LCORL, MRPL41, HTR2B, NOL9, RAD1, MON1A, ADIPOR1, SERINC2, TUFM, SLC35G1, MRRF, DDX20, TTLL11, PIBF1, IPMK, SPDYA, TLN2, IL6R, CBX4, AK9, ACOT9, MICAL2,
USPL1, ARAP1, YTHDF1, IFT20, SLC3A2, H2BC18, STAT4, AMMECR1L, SEC16B, NUP155, DDX54, TGIF2, UNC119B, DDX51, SNX7, TSSK2, IFI35, FAM216B, IL10RA, TREH, TAOK3, PSMD11, MAPKAPK3, OTUD7B, MYORG,
TTLL7, TRMO, ACE2, KIF20A, FNIP2, CDK5RAP2, SLC7A8, NREP, LYSET, SV2B, ITIH4, GREB1, GSE1, TMEM208, ASAP2, NXT2, FBLN5, EPG5, PEAK1, FMR1, MRPL52, SERTAD3, CFAP276, ZNF526, ABRA,
TMEM263, ZBTB43, ANKLE2, BHLHA9, LYST, KCND1, NR2F1, PIGG, CFAP126, FAAP24, MRPL11, RCOR1, OSGIN2, UBA1, RWDD4, WFDC2, MUTYH, PLA2G5, TAB3, FOXN2, RNF217, CDR2, FGD4, RRP1B, PLA2G4D,
RARRES1, C2CD3, RBM41, ZNF704, SATB2, ADAMTS17, SACK1G, CAPN3, AMER1, SLC16A12, SPATA33, PSRC1, ELOA, AHDC1, SEPTIN9, BBS1, MICU1, TNKS2, CTDNEP1, FKRP, TUBB1, IGFBP2, TYK2, HDAC4, FOXI2,
AGMAT, CYS1, P2RX5, BRAP, FSAF1, ZC3HAV1, TMEM260, ACAP1, P2RX4, CDNF, GLRX3, TEX38, TIPRL, RPA3, TBX22, GLI2, NIM1K, DHPS, SKIC3, IPPK, PABPC5, ITGA7, ZNF354C, C3orf62, FAM107B,
CD70, LEPR, RRM2B, VPS13A, C10orf71, TUFT1, UBXN2B, UNC50, FPR2, POLR3G, ZNF18, COXFA4L2, CLIP1, PARG, LSG1, UBE2B, ANKRD9, PELP1, ATRX, PATJ, C15orf61, HOXC5, SEC23IP, RPGRIP1L, AMTN,
PPP2R3C, KCNQ2, SLC30A3, SCNN1B, MFSD8, CLDN18, TNFSF12, F2RL3, NIBAN2, SNF8, CCDC43, DYNLRB2, CSNK1D, SGO1, CEP57, TBX19, PSMD7, MIEF1, NAXE, TXNL4A, TASL, NELFB, EME1, ZNF592, NOX3,
ZFP37, FMC1, SLC25A22, PTPN3, ALOX5, ZBTB26, STOML2, RIPK1, G2E3, UBE2D2, ZFP36, C16orf86, INVS, VGLL4, PRRG1, FAM124A, VPS37B, TUT4, SRL, MBD1, RFX7, RBM28, TEX26, KLHL30, SCGN,
ULK4, CFAP43, COQ3, ODAD1, ADGRF3, ATP2A3, DNA2, SLC1A2, SLC16A1, ZNF48, PRDM15, C1QTNF12, RABGAP1L, GID8, ZNF496, RNF212, MAPKAPK2, DIRAS2, TRIM72, UBA3, INHBB, YRDC, MRGPRF, ANKRD26, ACR,
UGGT1, C5orf15, LOC728637, URB2, WNT10B, POLR2J, TELO2, RPGRIP1, PTPRU, TOMM34, LOC390937, STAP1, FBXO41, NUP153, PFKFB1, RXRB, TMEM107, USH2A, CD164L2, KLB, KLHDC7A, ATOH8, ARF4, CELSR2, TBX21,
NKAIN1, SHD, ZSCAN12, SLC29A2, TMEM61, SPC24, MMP20, ETV1, ZNF277, CISD3, CYB561, POFUT1, ZIK1, GFOD1, JHY, SPATA4, FOXF1, KRT77, DPP7, TLX3, PSMD5, RNASEH2B, TEPSIN, MPHOSPH8, ODAD3,
NSD2, MED18, GLRA4, AGPS, PCP2, NPM2, PORCN, CHMP3, HMBOX1, B9D1, TOPBP1, RAD54L2, ZDHHC24, LPXN, CLMB, LYAR, ZNF507, NCF4, CITED2, EIF4E, TMEM102, ZBTB4, PYROXD1, ANAPC11, TDP1,
MPV17, YTHDC2, TRAF3, SLC11A1, PNPLA3, CLASP1, GYPC, POLR1B, ERI2, CRISP1, ZC3H7B, LARP6, GDF7, ARHGEF25, FAM131B, FAABTP, KLF14, CNOT11, SH3GL1, AQP11, GARRE1, GATAD2B, CA7, SAT2, LYSMD2,
NABP1, VTI1A, RAD23A, PRKAA1, PUSL1, NXPE3, CCDC169, CTR9, TCAP, SLC41A2, HOXD3, GLT8D2, CETN1, GTPBP10, TTC9C, MARK2, FERMT3, UCP3, LDHC, SPIN4, BLNK, ICA1, OTOP3, PEX10, TEX30,
DAZAP2, ANKRD12, POLA2, PHF8, GSKIP, VEPH1, MAD2L1, KIF5B, WDR7, AIMP1, SAE1, NR6A1, IFT22, DPM1, TOP1, ERO1B, TUSC1, PSCA, TMEM213, FOXD2, ORC1, LYPLA2, E2F8, EIF4B, SGMS2,
MCM2, LRFN4, COPS7B, BPGM, AGAP1, RBIS, RUBCN, POU4F1, NMNAT1, MMP19, CSRP3, DPCD, MGST3, PKLR, SYPL1, SPIRE2, TREML2, SPATA18, LCOR, GANC, PROX2, MRPS17, UBALD2, TOGARAM1, LRRC41,
SYTL1, BRF1, BTBD1, MTUS2, VPS9D1, IFNB1, CCDC110, PCLO, CORO1B, AKT1S1, ITGA1, APAF1, SPATC1, SKP2, RGL2, NELL1, GRB7, SFTPD, CSE1L, GFRA2, SEPTIN1, FBXO31, PC, TBL3, H1-3,
SYNDIG1, EPN3, SPATA32, CXXC5, CCDC9B, PNPLA1, LIN54, NRN1, GIGYF2, RPRD2, CFAP184, ZNF112, ST3GAL6, SACK1F, CRIPT, SAMD15, JAK2, CCDC14, LEMD3, MRM1, KCNJ3, MED12, UBE2R2, IBTK, COQ10A,
NSMF, TMEM170A, NPVF, ELK3, TTC21B, CDC42BPB, SAXO4, C8orf82, TMPRSS12, MRPL16, TMEM62, TMEM151A, ROR2, POLG2, RADX, VPS35L, HDDC2, TTI2, TSFM, PTGES, IKBIP, TMC3, ITPKC, R3HCC1L, CCDC12,
C2orf69, ZNF326, PCSK6, TRIM7, HTRA2, NDUFAF2, NEUROD4, KLF7, IRGQ, TXK, TRIM54, SNAI3, YKT6, CCDC102A, COASY, APBB2, TMEM230, SLFN12L, ITGB4, CKMT2, DBNDD2, MYBPHL, SH3GL2, STX6, LXN,
PLAA, CLIC3, WNT9A, TMEM217, LPAR2, CCND3, CDH17, PIRT, METAP1, NUDT16L1, CLEC12B, PYGO2, SGF29, RUNDC1, MED20, LARP4B, CDV3, ST6GALNAC3, YIF1B, PRCP, VSIG8, SEC11A, GSTM5, FKBP8, CLSPN,
KIAA0513, ZNF143, DDX56, RAB8B, VSX1, APEX1, RBMX, EXTL1, ABCB6, NUMA1, ROBO4, TEX2, NADK2, TXNRD3, SRPRA, PHRF1, ZFTA, LATS1, SEPTIN2, ZFP28, ANGEL1, SYNRG, NOL10, CDKL1, FGF13,
UGT1A4, TFAP2C, MRPL49, CIITA, MIB1, XK, PI15, RAB8A, ZC3H3, FOXP3, DHX36, DCAKD, RANBP3, YEATS4, SMYD4, PDGFA, ZNF319, SHPRH, TDRD9, NKAPL, CEP72, DLGAP3, POLI, DMGDH, HAS2,
YPEL5, MGST2, ADGRD1, RNF220, CCNI, JSRP1, ING1, FHIP2A, METRNL, PKP2, KREMEN2, AP1G2, HECW2, CNDP2, HILPDA, KCNA7, PTK6, POLR3GL, BLOC1S4, ATG4C, ALG10, CASC3, ASIC5, B4GALT2, DIO1,
TOGARAM2, MAPK14, ORC6, CFAP52, TRAPPC11, TRNAU1AP, ITGB3, MRFAP1, SOAT1, SMPX, SALL2, ENTPD7, NFE2L3, HMX2, LPCAT2, UGT1A6, ACACA, GPATCH1, ADCY9, SCRN3, C1QTNF5, DHX34, ATP6V1F, PRSS38, TXNL4B,
HEXA, CCNE1, MEX3A, RBM26, FDXR, ABHD16B, PCCB, TENT4A, MAGEA10, EBAG9, SMIM1, NOX1, SPRY3, SP1, RLF, HSPB6, FIBIN, NUP210L, ADAM23, PPP2R5E, CFAP107, FEZF2, TFAP2A, MME, RGS3,
F13A1, QTMAN, TK1, NASP, RASSF3, DHDH, ELOVL4, RBP2, RAB37, TRIT1, ARB2A, RASSF5, AKAP11, CERS1, POLR1E, MRPS10, PRXL2C, HEBP1, PLCZ1, TRIM65, EIF1AX, MYBL2, SEL1L, HYCC2, MED9,
HS6ST1, ZFC3H1, BMP1, SAXO6, INTS15, UBXN7, DPP9, RSPH4A, BUD23, HELZ, WDR19, PRDM4, OSBPL5, SACK1D, TCF15, LIN37, DISP1, CEP162, ZNF280B, FHIP1A, ACP1, PDZD8, ABCB8, CDCA3, SSX2IP,
CYP4F12, MRPL17, NALF1, MEGF9, POLR2A, POGLUT1, KIF21B, TMEM139, GNAT1, CAD, VAMP7, RASA3, ZNF35, CENPI, KLHL40, NANOG, TUT7, MFAP5, PSD4, MFAP3L, DNAJC12, BCL7A, PSMD6, DEPDC1, RNF112,
GAS2, FAM217B, PIWIL4, SEC23A, ZNF169, ABCE1, AFF1, RTBDN, CBY2, NIBAN1, PHIP, S100A8, FITM2, BBOF1, GPBAR1, CYP4A11, RECQL, RUFY1, NKAP, ELK1, EEF1D, SLC26A9, ATM, DELE1, RIBC2,
CIT, TGFBR3, KYAT1, MOB2, CENPC, ECRG4, OTOA, OTUD6B, RHOV, PDGFB, UBE3C, BOLA3, DFFB, MRPS24, GPR141, ZNF235, LIG3, ATP5MC1, SHCBP1, DKC1, TAS2R38, GPD1, PLA2G2D, BRIX1, SORD,
RTN4R, RRAS, SERPINA5, OPA3, TRIM33, LCN8, HEYL, TM9SF2, FAM167B, EN1, RSL1D1, ECM1, SCX, DUSP5, NCAPD2, GPR151, AP1S1, GAS2L3, LRRC1, TEN1, GPR137C, KCNMB2, FAM163A, CFAP299, SUSD1,
SYCE2, CEP76
